Organism: Homo sapiens
Source: ChEA3 tissue library, circulatory
Content: genes co-expressed with the factor in samples of this tissue

Co-expressed genes (300):
IGKV1D-37, SERBP1P2, MTND4P5, FABP5P14, OR52P2P, DDX3P2, OR2L9P, IGHV3-47, CH17-224D4.2, AMELY, AC011155.1, CETN1, TLR7, RP11-756D7.1, RFPL4AP3, TRBV2, AC092580.2, CTD-3020H12.3, PRR20FP, RP11-1292F20.1, RP11-165D20.1, RP11-19P22.3, RP11-296L20.1, RP11-441G8.1, RP11-529I21.2,
TSPY14P, TSPY25P, KRTAP10-9, RP11-707M1.9, IGHV4-55, PLCE1, RP11-252C24.2, REG1CP, RP11-536P16.3, RP11-698E18.1, RP11-561N12.8, SCGB3A2, AC000111.5, OR4H6P, MTND2P20, SERPINA13P, GU182351.10, FAM197Y1P, IGLV3-24, MRPL57P1, PHKG1P4, ELOCP11, ELOCP16, NDUFA5P10, OR51A1P,
RP11-797H7.6, RP11-160K17.1, RP11-407N17.2, Z95114.7, RP11-813B8.1, RP11-812E19.9, SLC5A4P1, CTD-2165H16.3, FAM184B, CABP2, FAM166AP9, RP11-12D5.4, MTCO1P43, RP3-406C18.1, TRAV28, RP11-301M17.2, AP006288.1, GU182351.6, ADAM6, WASF5P, RP11-646J21.7, RP11-795A2.3, RP11-386B1.1, MTND4P1, CTD-3093B17.2,
MTND4P14, OR11L1, ANKRD66, ENPP7P13, OR56A7P, AC009965.1, MTND5P16, AC008984.5, RP3-425C14.7, OR7E156P, TRMT112P4, TRDV2, SALL1P1, CTD-2007N20.1, IGLV7-46, GAPDHP53, GOLGA6L16P, RP11-347H15.6, TAAR4P, SLC22A6, HNRNPDP2, EIF5P2, UBL5P1, AC006022.4, TPH1,
KRTAP10-13P, OR5D3, HCFC2P1, MTND2P14, IGHV3-20, RP4-725K1.1, SNRPGP11, IGLV1-40, IGHD3-9, PDE11A, AC009299.4, MTND5P31, RP11-483E23.2, IGHV3-11, MTCO1P20, PHB1P17, IGHV3-7, IGHV4-61, BX072566.1, MTCO2P8, IGLV10-54, NKX2-8, PARD6B, ZNF397, OR2A15P,
RP11-44M6.3, MTCO1P9, MSX1, CACNA1D, RP4-808O4.2, HIGD1C, RP11-316E14.2, MUC4, PDHA1P1, RP11-235D19.2, RP11-748L13.7, NEFMP1, IGLV4-60, CTD-2324A24.2, RP4-569D19.5, OR52H1, AC123900.2, RP11-358N4.3, MTATP6P20, PRAMEF22, RP11-95J11.1, IGHV3-33, NDUFV3, LRAT, DNASE1,
TSPY2, IGFN1, RP5-998N21.3, ADAM3B, IGLJ3, RP11-74K11.1, RNF168, HEPACAM, CROCC2, SPG7, NDUFS5P1, RAD54L2, CYP11B2, ZAN, RPSAP48, RP11-474L11.5, HHLA1, IGKV1-16, IGLC1, MUC3A, MTND6P6, TPRX2, CNGA2, OR6R1P, RP3-340H11.2,
IGLV2-14, RP11-72I2.1, RRP15, DOCK7, IGKV1-6, S1PR2, OR1D5, RP11-688H10.1, TRGJP, FAABTP, MTCO1P11, OR3B1P, DPPA4, NEUROD2, OR9Q2, BTBD7P1, CTD-2613O8.1, RIPOR2, ZC3H8, ACTR3BP2, RP11-74D7.1, RP5-892G5.2, ZNF26, GDPGP1, IGLV1-47,
SLC25A37, RP11-345F18.1, OR6N1, LRRK1, CXCL14, UBE2W, AC091813.2, GOLGA2P6, IGHA1, MTCYBP13, OR2M3, IFNK, KIR2DS2, WASF1P1, IGLV3-19, AE000660.4, IGKV2-24, RP11-96J19.4, GSG1L, CDY18P, RPS20P20, PTH2, RP11-38O23.4, ATAD3C, STUM,
GON4L, OR8U3, SLC22A8, RP11-38O23.3, IGHV3-13, RP11-295P22.4, CTD-2014N11.3, CD47, MUC5AC, NPAP1P6, SLC13A5, C1QTNF9, HSPA4, LINC02694, USP8, PSG2, PPARA, WFDC1, OTX2, FAM169BP, RP11-128B16.5, GAPDHP36, AC069513.1, HNRNPH3P1, SRSF6,
MGAT4EP, RP13-379L11.3, AC079753.4, HMGB3P2, LMOD3, SPATA31E3P, DLGAP3, RP4-682E18.1, OR13K1P, ZNG1C, IGHGP, OR2AI1P, GK2, IGHV3-62, FLVCR1, ST6GAL2, SHISAL2A, RP11-163O19.16, NPM1P40, TRBV18, RP11-365D9.1, DPPA3, CTC-470E21.1, PCNPP2, OR6C4,
MTCO3P40, LCN8, RP11-191A15.4, IGLV2-8, RP11-402P6.9, PRR30, AC002543.2, KCNJ15, ARL10, ONECUT1, TXNP7, BTBD9, TNFSF13B, ANKRD26P4, MTND3P23, CACNA1F, ZNF419, RP11-305A4.5, MTCO2P21, SHOX, RP11-1396O13.1, AC079807.3, CEBPZOS, EVX1, YIPF4

Transcription factor: ASCL4 (achaete-scute family bHLH transcription factor 4)
